Set: cytokine secretion
Species: Homo sapiens
Database: Harmonizome dataset GO Biological Process Annotations 2015
Description: The regulated release of cytokines from a cell. Cytokines are any of a group of proteins that function to control the survival, growth and differentiation of tissues and cells, and which have autocrine and paracrine activity. (Gene Ontology, GO_0050663)
Link: http://amigo.geneontology.org/amigo/term/GO:0050663
Set type: biological process

Genes (33):
- ABCA1 (ATP binding cassette subfamily A member 1)
- AGT (angiotensinogen)
- AIM2 (absent in melanoma 2)
- BTN3A1 (butyrophilin subfamily 3 member A1)
- BTN3A2 (butyrophilin subfamily 3 member A2)
- CCL19 (C-C motif chemokine ligand 19)
- CCR7 (C-C motif chemokine receptor 7)
- CHI3L1 (chitinase 3 like 1)
- F2RL1 (F2R like trypsin receptor 1)
- FOXP1 (forkhead box P1)
- GATA3 (GATA binding protein 3)
- GPAM (glycerol-3-phosphate acyltransferase, mitochondrial)
- KLRF2 (killer cell lectin like receptor F2)
- LCP2 (lymphocyte cytosolic protein 2)
- LILRB1 (leukocyte immunoglobulin like receptor B1)
- LYN (LYN proto-oncogene, Src family tyrosine kinase)
- MS4A2 (membrane spanning 4-domains A2)
- NLRC4 (NLR family CARD domain containing 4)
- NLRP3 (NLR family pyrin domain containing 3)
- NOD2 (nucleotide binding oligomerization domain containing 2)
- NOTCH1 (notch receptor 1)
- NOTCH2 (notch receptor 2)
- NOX5 (NADPH oxidase 5)
- PNP (purine nucleoside phosphorylase)
- RAB1A (RAB1A, member RAS oncogene family)
- RBPJ (recombination signal binding protein for immunoglobulin kappa J region)
- RNF19B (ring finger protein 19B)
- S100A12 (S100 calcium binding protein A12)
- S100A13 (S100 calcium binding protein A13)
- TLR2 (toll like receptor 2)
- TREM1 (triggering receptor expressed on myeloid cells 1)
- TRIM27 (tripartite motif containing 27)
- VTCN1 (V-set domain containing T cell activation inhibitor 1)
